Sexually Transmitted Diseases
Homo sapiens, Enrichr library DisGeNET

Set type: genes associated with a disease
Resource: https://www.disgenet.org

Genes (17):
CD38, B2M, FCGRT, KIT, MESP2, EMB, SART3, CCR5, HSPD1, IL1B, TNFRSF1A, PI3, DDX41, APRT, CXCL10, IFNE, CUX1
